Organism: Homo sapiens
Source: miEAA, NPInter mature

microRNAs (2):
hsa-miR-142-3p, hsa-miR-92a-1-5p

microRNA set: POLS
